# CDP-choline pathway

Organism: Arabidopsis thaliana
Source: Gene Ontology annotations
Aspect: biological process
Evidence codes: IEA electronic annotation

The phosphatidylcholine biosynthetic process that begins with the phosphorylation of choline and ends with the combination of CDP-choline with diacylglycerol to form phosphatidylcholine.

Genes annotated directly (2):
- CCT1 (phosphorylcholine cytidylyltransferase): involved in, IEA
- CCT2 (phosphorylcholine cytidylyltransferase2): involved in, IEA

Identifier: GO:0006657
Synonyms: Kennedy pathway; phosphatidylcholine biosynthesis from choline
Parent terms: is a phosphatidylcholine biosynthetic process
